Organism: Homo sapiens
Source: Enrichr library Reactome 2022
Set type: genes taking part in a curated pathway
Resource: https://reactome.org/download-data

Genes (11):
ARSB, GALNS, GLB1, GNS, GUSB, HGSNAT, IDS, IDUA, NAGLU, SGSH, SPAM1

Set: Mucopolysaccharidoses R-HSA-2206281
